# positive regulation of stress-activated MAPK cascade

Organism: Gallus gallus
Source: Gene Ontology annotations
Aspect: biological process
Evidence codes: IBA biological aspect of ancestor; IEA electronic annotation; ISA sequence alignment; ISS sequence or structural similarity

Any process that activates or increases the frequency, rate or extent of signal transduction mediated by the stress-activated MAPK cascade.

Genes annotated directly (4):
- KLHDC10 (kelch domain containing 10): involved in, IBA
- LOC107050692 (serine/threonine-protein kinase TAO2-like): involved in, IBA
- TAOK3 (TAO kinase 3): involved in, IEA; ISS
- TGFB2 (transforming growth factor beta 2): involved in, ISS; IEA; ISA PMID:10401723

Genes annotated directly: involved in, IEA (7):
- EIF2AK2 (eukaryotic translation initiation factor 2 alpha kinase 2)
- ARL6IP5 (ADP ribosylation factor like GTPase 6 interacting protein 5)
- C1orf106 (C1orf106 homolog)
- STK25 (serine/threonine kinase 25)
- LOC107049953 (semaphorin-4C-like)
- PDCD10 (programmed cell death 10)
- TAOK1 (TAO kinase 1)

Identifier: GO:0032874
Synonyms: positive regulation of p38 MAPK signaling; positive regulation of p38 MAPK signalling; positive regulation of stress-activated MAPK signaling pathway; positive regulation of stress-activated MAPK signalling pathway; positive regulation of stress-activated MAPKKK cascade; positive regulation of stress-activated MAPKKK signaling pathway
Parent terms: is a regulation of stress-activated MAPK cascade; is a positive regulation of MAPK cascade; is a positive regulation of stress-activated protein kinase signaling cascade
Regulates: positively regulates stress-activated MAPK cascade
